# signal transduction by p53 class mediator

Organism: Gallus gallus
Source: Gene Ontology annotations
Aspect: biological process
Evidence codes: IEA electronic annotation

An intracellular signaling process that is induced by the cell cycle regulator phosphoprotein p53 or an equivalent protein.

Genes annotated directly (2):
- CDKN1A (cyclin dependent kinase inhibitor 1A): involved in, IEA
- LOC101751545 (cyclin-dependent kinase inhibitor 1-like): involved in, IEA

Further genes annotated to more specific terms (38):
TP73, EP300, PAXIP1, JMY, MYBBP1A, TFAP4, CHEK2, MDM2, DYRK2, LRRC27, TP53, USP28, POU4F1, USP10, PPP1R13B, TP53BP2, AEN, MYO6, E2F7, SNW1, SIRT1, ATRX, RPS6KA6, NDRG1, CRADD,
HIPK2, SESN2, RPS27L, DDX5, TMEM109, CASP2, ACER2, FOXM1, STK11, DDIT4, CDIP1, TRIAP1, CASP6

Identifier: GO:0072331
Parent terms: is a intracellular signal transduction
Child terms with annotated genes: DNA damage response, signal transduction by p53 class mediator (19); intrinsic apoptotic signaling pathway by p53 class mediator (21)
